Organism: Homo sapiens
Source: Gene Ontology annotations
Aspect: biological process
Evidence codes: IGI genetic interaction; IMP mutant phenotype; ISS sequence or structural similarity

Genes annotated directly (6):
- PTK2 (protein tyrosine kinase 2): involved in, IGI with CORO1C (occurs in intestinal epithelial cell) PMID:19913511
- MACF1 (microtubule actin crosslinking factor 1): involved in, ISS
- ARSB (arylsulfatase B): involved in, IMP PMID:19306108
- SASH1 (SAM and SH3 domain containing 1): involved in, IMP PMID:23333244
- CORO1C (coronin 1C): involved in, IGI with PTK2 (occurs in intestinal epithelial cell) PMID:19913511
- SRC (SRC proto-oncogene, non-receptor tyrosine kinase): involved in, IMP PMID:21724833

Further genes annotated to more specific terms (59):
ADAM9, ADIPOR1, ARF6, BMPR2, CAPN7, CD63, CLASP1, CLASP2, CTSH, DAB2IP, DOCK1, DOCK5, DUSP10, ENPP2, EPB41L4B, EPPK1, EVL, FGF10, FGF7, GLIPR2, HAS2, HBEGF, HDAC6, HIF1A, IFNG,
IL4, INSL3, IQSEC1, ITGA2, MAP4K4, MAPRE2, MARVELD3, MCC, MIR130A, MIR221, MIR222, MIR379, MMP9, MTOR, PFN1, PFN2, PLCG1, PLCG2, PPM1F, PRKCE, PTEN, PTPN23, PTPRG, PTPRR, RAB11A,
RAB25, RREB1, RTN4, SOX9, TAC1, TACR1, TACSTD2, TGFB2, VIL1

GO term: regulation of epithelial cell migration
Any process that modulates the frequency, rate or extent of epithelial cell migration.
Identifier: GO:0010632
Parent terms: is a regulation of cell migration; is a regulation of multicellular organismal process
Regulates: regulates epithelial cell migration
Child terms with annotated genes: negative regulation of epithelial cell migration (18); positive regulation of epithelial cell migration (44); regulation of keratinocyte migration (14)
